ZNF670 (zinc finger protein 670)
Homo sapiens, ChEA3 tissue library, colon

Content: genes co-expressed with the factor in samples of this tissue

Co-expressed genes (300):
NUP133 ABCE1 TMX2P1 EIF2S1 DDX21 ETF1 RRN3 DIS3 DHX9 POLR2B PPAT CDC25A CCT2 DNA2 WDCP CDCA2 RACGAP1 NOC3L CCSAP ATP6V1E2 TNPO1 RBM27 DLGAP5 TRIM37 FASTKD5
ZNF184 TTC27 ERCC6L MATCAP2 AHCTF1 GATC KIF14 ZNF146 NAA15 FANCM XPO1 SNRNP48 RPL6 ZNF286A LRPPRC KIF11 HSF2 GAS2L3 NUP98 IPO7 USP1 TEX10 PRDX1 CSNK2A1 WDR75
MASTL LRRC58 CENPF SMG8 C4orf46 DCLRE1A VRK1 ILF2 IARS1 TOPBP1 WDHD1 CCT4 DEPDC1B ECT2 DBF4 CAMSAP1 ULBP3 WDR43 ZNF367 SUPV3L1 SET YME1L1 GEMIN5 PAX9 PPP4R2
DESI2 HACD3 HAUS6 ZNF77 CDC25C XPO5 NEMP1 CKAP5 CDK1 RPL32P29 SLBP PLK4 NEDD1 TSN TFAM SOCS7 POLR1B POLR1F NUP58 RSL1D1 GRPEL2 RFWD3 IPO5 KDM1A ZFP1
MSH2 STIL AL022067.1 CCT6A CENPI RFC1 WDR36 RRP1B RARS1 CBX8 WDR3 FBXO45 NIFK SLC39A6 DCTN4 NKIRAS1 ZMYM1 ORC1 TXNRD3 PCGF6 GTF2H3 BUB1 TGS1 NUP205 PRPF4
TAF5 EXO1 CEBPZ TXLNG DBIL5P XRN2 SMIM13 PRC1 AMD1 INTS2 NPM1 TOMM70 DNM1L MAK16 NKRF NCAPD3 DTL PTPN11 RP11-155G14.5 NCAPG2 CCDC138 GTF2F2 CKAP2 PHKA1 CBFB
RPS7 SMARCAD1 TNPO3 RPL22L1 NUP160 TTK FANCB XPOT HBS1L FBXO28 TOMM20 NCAPG GLO1 SMU1 SBNO1 RBAK RPL4 ADNP2 ZNF770 THUMPD3 ALKBH8 GPR180 MTHFD2 GTF3C3 RP11-598P20.3
KNL1 RPF2 EIF3E TCP1 CDC7 MAD2L1 GRSF1 CSE1L EIF4B RSL24D1 ANAPC1 TRMT5 GFM2 BZW2 BLM XRCC5 THAP12 HOMER1 PIP5K1A ZNF887P IARS2 ZSCAN21 ANLN SUPT16H GMPS
MBLAC2 BTBD1 TRIT1 AC004381.6 AASDH ARL13B SELENOI UBFD1 PARPBP CFAP97 UTP14A MATR3 EPOP PLEKHA8 NUP50 CENPE RRM1 GINS1 EPRS1 EXOC5 PDS5A CEP55 RIOK1 ULBP1 TMPO
LMBR1 MIS18A ESF1 ZNF443 ARPP19 ZNF473 CAND1 HSPA4 RPL26 RBM12 SLC18B1 TAF4B TFRC RAN NUSAP1 RCBTB1 UTP18 CAPRIN1 NIPA1 PGAM5 CCT8 ZNF416 MCTS2 PBK POLH
ZNF204P NEK2 ZNF280C DYNC1LI1 ZC3H15 EIF2A PUS7 CCNB1IP1 PPP2CA PGM2 RPL12 SASS6 TIMM17A DENR TRMT61B NMD3 SRSF1 THAP9 ARHGAP11A METAP2 HSPD1 ABCA11P NUP153 INTS13 SMC3
ZKSCAN4 CCDC43 AK3P3 CBX2 CKAP2L CDCA4 MFAP3L UBA6 AURKA YRDC SMARCA5 ZSCAN12P1 SGO2 RLF ASPM ST13 RPRD1A ZWILCH ATMIN DHX40 TSFM UBE3C SF3B3 NARS2 KIF20B
